Disease: Adenine phosphoribosyltransferase deficiency
Species: Homo sapiens
Database: Orphanet rare diseases and associated genes
Description: A rare genetic nephropathy secondary to a disorder of purine metabolism characterized by the formation and hyperexcretion of 2,8-dihydroxyadenine (2,8-DHA) in urine, causing urolithiasis and crystalline nephropathy.
Identifier: ORPHA:976
Parent terms: is a Disorder of purine metabolism; is a Nephropathy secondary to a storage or other metabolic disease; is a Rare disorder potentially indicated for kidney transplant

Associated genes (1):
- APRT (adenine phosphoribosyltransferase): disease-causing germline mutation(s) (loss of function), PMID:22934314 PMID:22700886
